l(3)mbt (lethal (3) malignant brain tumor)
Drosophila melanogaster, ChIP-Atlas target genes

Method: ChIP-seq peaks within 5 kb of the transcription start site, averaged over public experiments; at most 1,000 genes are listed

Genes ranked by mean peak score (1000):
ORY, Jupiter, CG6791, tws, kl-5, superdeath, Alg13, nudC, CG9674, CG13024, CG6966, trem, Regnase-1, idc, Ythdf, CG31115, bai, spt4, muskelin, Iswi, CG33792, CG33672, Mvk, T48, ro,
CG5500, CG5167, DNAlig3, Cyp9f3, Cyp9f2, Pde1c, CycY, Sox21a, Galphai, CG43439, CG32388, Spn, CG32295, Uck, crb, CG5715, CG34290, tun, CG8249, Tpst, CG46311, CG32633, dachs, CheA29a, CG43796,
Pomp, Eaat2, mRpL13, CG10602, kraken, drongo, CG4291, CG13950, CG13949, sgll, CG34384, CG31473, CG2993, CG8861, CG16749, CG12951, Cib2, CG12863, nemy, E(Pc), Pxd, Adsl, Hydr1, alc, Abd-B,
Tlk, Rala, CG6465, Lac, CheB93b, CheB93a, CG7907, CG10481, lva, CG6428, CG6414, CG14082, Sesn, CG5504, CG46429, Alg3, Tango5, CG6073, CG34130, CG34129, CG31086, CG15211, BTBD9, Atg8a, CG42540,
CG33777, CG11357, Rubicon, CAH3, Tsp68C, Hml, CG8757, CG8750, goe, slbo, N, TER94, lace, Srrm234, RpL23A, RabX5, CG7974, CG13930, upd2, Dlg5, CG4970, CG14930, CG14929, Galphaq, CG45086,
CG14762, CG34253, Abl, sbr, PhKgamma, Socs36E, CG5783, CG17681, CG15155, Pp2C1, ctp, Galk, CG5280, CG5068, CG13314, vas, TfIIS, solo, ck, CG33679, CG13323, MCU, CG9902, Xpac, cib,
Cmtr1, CG15375, brn, Ugt316A1, Sfxn2, RabGGTa, unc-5, CG8728, CG34430, CG30380, CG30379, Mip, CG7692, Flo1, CG8204, CG30466, Cdk5, RpS28a, Mgat2, Axn, CG14974, CG10359, CG10357, scrib, CG16926,
CG11007, WASp, Sar1, rdhB, wake, loco, SERCA, Vha13, Nup58, CG6195, CG31220, CG31219, RpL30, robl37BC, Pde8, l(3)mbn, Sox100B, dco, Phyhd1, CG44439, CG14760, promL, CG34268, eIF4G2, CG34355,
CG33111, Tm1, CG45218, Wnt4, Pez, Cpr, yellow-e3, yellow-e2, Tyler, Tim9b, Shawn, Pstk, GILT1, Dpm3, CG14210, CG14207, RapGAP1, InR, Vps53, Tps1, Psf2, CG17612, CG31798, CG17549, CG17544,
snRNP-U1-70K, Sumo, CG8195, out, bor, asun, Tsp86D, Sodh2, SelR, Fdh, CG4596, CG43980, CG32445, CG32444, Atox1, Snap24, Naa80, Mpi, MED6, CG8478, tzn, Spc105R, CG3698, CG43658, RhoL,
Indy, ec, Ufd1, NaPi-III, mRpL2, FoxK, Mpcp2, CG43246, bbg, SNF4Agamma, Gad1, CG18659, CG14990, CG14989, pico, Nup205, THADA, Hers, Prosbeta2R2, cno, CG1116, CG12986, l(3)psg2, nej, Ulp1,
Mur18B, CG14195, Klp98A, CG5646, H, CG5466, mRpS33, Hsp60D, Hacd2, eIF3j, CG12134, smash, chn, P5cr-2, CG5823, CG31279, Fntb, CG14881, Tsp42Ee, Tsp42Ed, sick, Ziz, Obp28a, wgn, CG7655,
CG31360, CG31251, CG31249, alt, UQCR-Q, Top2, SecCl, qjt, Mef2, CG34250, CG13733, CG10026, shot, egl, CG34105, CG13560, CG12491, CG11300, kat80, CG11050, CG31191, Atpalpha, IscU, CG8379, CG8369,
aqz, vls, lok, bwa, barr, ush, CG18081, CG15715, CG12713, MFS3, l(2)10685, CG4293, Appl, CG6621, Adk3, Unc-76, Mapmodulin, Elk, jumu, CG31406, vir-1, Fam92, Trm1, CG5446, RpS3A,
pan, snu, Sid, CG33346, gol, Fhos, CG8788, CG44286, CG13962, RpL23, inaD, CG13531, phu, CG16779, TpnC73F, scaf6, rogdi, Pop5, Papst2, CG42354, Svil, strat, mtsh, CG7781, fuss,
hbs, CG43101, Ptpmeg2, CG3106, CG5674, LanB2, Ccp84Aa, raskol, RpS15, Lst, CG4927, Syx6, Snp, p53, Gr94a, CG9084, CG7737, Ctns, CG13501, Grl58a, smg, Rif1, CG5087, RpS11, CG8858,
Agxt, CG42340, CG3918, CG3342, Osbp, Fa2h, CG1354, CARPB, EMC4, CG33170, CG33169, CG13239, prage, Adar, Vha55, Snx3, Not10, galectin, CG11374, fs(1)N, DAAM, sp3, Dph5, CSN6, CG6937,
CG33107, CrebB, Sxl, CG4615, CG30485, not, bora, shop, htk, Unc-115a, Urm1, CG7506, Syngr, CG30484, CG2017, lectin-46Cb, CG1648, Golgin84, CG5762, CG33340, CG33339, CG18528, CG17784, bcd, Ama,
Rtnl1, Trhn, CG31275, Sap-r, Cyp4c3, Mfe2, CG12507, Sgt1, nac, mRpL1, CG9626, DJ-1alpha, Paics, CG7567, CG31041, pira, CG11470, alph, Agpat1, csw, CG33226, CG30287, CG30286, CG30283, Vml,
Grp170, Spp, nAChRbeta3, lwr, PolI, CG15561, CG12054, ATPsynC, Rab26, Pc, CG34342, trx, red, CG6912, CG42788, Osi1, CG1077, Men-b, CG6051, CG5273, CG5254, eIF4E1, Cpr67B, CG4080, Aldh-III,
wts, dj-1beta, cindr, CG3626, CkIIalpha-i3, CG13896, CG13895, CG5966, Prm, CG13306, thoc5, CG3803, CG16787, CG13566, alpha-Catr, Rca1, l(2)k09022, CG2924, Myd88, unc-119, Lk6, CG2059, CG1677, CG10365, RpL22,
fz3, DIP-iota, CG34345, Ir56b, Eh, CG6023, Wdr62, CG31663, CG15358, nxf4, CG43290, CG31496, pdgy, eag, CG9030, Cyp6a13, CG13912, CG33120, CG31752, CG10600, CHES-1-like, CG15478, CG4174, CG13380, Inos,
mtgo, Eaf, CG43267, CG1701, Tis11, CkIalpha, stai, Got1, Orc2, Kots, Usp30, CG16721, Gpa2, CG9550, CG9547, CG31637, nrv2, CG43610, CG17376, CG42577, CG17065, CG43693, ZAP3, RhoU, Naxe,
CG2972, Pits, sba, Ndc1, CG31141, CG13601, CG43886, CG42445, CG13675, Obp57e, Obp57d, lms, Cpr57A, CG30148, CG13430, BORCS7, CG8173, mthl14, E(bx), Tsp96F, SppL, Dim1, CG33003, CG13917, Tmep,
Myo31DF, CG7384, CG6094, Ubc6, Or46a, CG18011, CG12917, CG13689, fl(2)d, CG6329, CG13339, Mat1, CG7220, Tim17b1, mtd, CG9171, CG3358, Taf1, Ass, CG13970, Sk2, scramb2, CG32485, CG16753, CG1271,
TfAP-2, RpS27, Nup37, Nup358, bam, inc, CG14795, Tmhs, CG9344, CG9313, CG34115, CG15650, CG15649, Smyd4-4, SkpB, OSCP1, CG18343, CG13023, CG11905, Mpc1, CG42613, CG8306, CG5089, Gnf1, Cdep,
mtSSB, cnc, CG6126, CG31287, CG15439, TrxT, snf, dhd, CG4198, CG17764, CG15930, Cdk7, CG1688, TotX, Sgt, fws, Lamtor3, cass, BicD, eya, tank, Ir25a, CG12194, CG11398, unc,
CG5568, CG18586, CG15445, PRAS40, p23, nmdyn-D7, Nepl12, Dhc1, RNASEK, TBPH, bgcn, Xrp1, CG9801, Nasp, CG34135, yrt, f, CG8915, CG8675, CG42854, Plp, RpL17, CG3168, Sirup, pes,
CG7227, Gss2, Gss1, Vha14-1, Impbeta11, fus, Gmppa, CG30091, Zasp52, sol, peng, dod, CG33465, Zmynd8, CG15615, CG42680, nod, e(y)2, pkm, CG11695, FMRFa, Etf-QO, EndoU, CG45105, z,
tko, Cpr76Bc, Cpr76Bb, Cpr76Ba, boi, CG34435, CG34434, CG9988, CG10011, Spn28Db, Spn28Da, CG7102, CG4866, CG4853, CtsK2, CG34193, APC10, CG6923, CG43062, tau, RpS10a, lectin-46Ca, CG34033, CG30001, CG8679,
TotE, TotF, CG14340, otp, CAH15, wtrw, CG17816, ArgRS-m, Lnk, CG5913, PolrMT, CG14339, Sin3A, Amph, mnb, CG6788, CG12985, Septin4, CG9175, CG3638, CG11403, Pym, Uba1, twr, CG1307,
agt, Secp43, RpL27A, ND-B8, Gs1l, l(2)k09913, Cpr100A, chas, CG32816, CG15545, Reg-5, Orc4, mew, ETH, comt, CG15742, CG12849, nmdyn-D6, mRpS25, CG14414, CG31103, Alg9, kat-60L1, jagn, CG2082,
Ube4B, CG9933, p, frtz, Pcd, Naa40, Kul, CG4306, CG34296, CG32196, CG18731, CG8389, CG8388, Set2, CG1998, Had2, ham, zpg, Rexo5, ndl, axed, GstS1, CG30456, ome, Meltrin,
CG43121, CG3609, CG3597, CG15390, Atxn7, mthl4, EDTP, CG18467, Diap1, cm, CG4593, sloth2, sloth1, CG3032, Sox102F, CG34260, Tak1, CG42579, raw, CG8032, bel, bap, Gbs-76A, fal, lobo,
CG13653, DPCoAC, CG5191, CG5180, CG15922, att-ORFB, CG14439, zyd, TTLL4A, piwi, CG12253, Sam-S, ND-15, grh, CG13694, CG13280, nau, CG10232, CG31909, sing, CG13010, Axs, Uros2, Tfb5, SelT,
nsl1, CG31917, c(3)G, Acyp2, lab, PIG-U, CG13097, CG13096, Pex7, Arr2, Pi3K59F, CG30184, apt, twit, CG14402, Reg-2, CG13893, gudu, CG5149, CG4020, CG12236, Claspin, Pex19, Mt2, Dys,
CG6712, CG15025, Ced-12, Zip99C, Spec2, RpL13A, CG31551, Dph4, bun, Tgi, CG6118, Act88F, Lsd-2, nAChRalpha6, Fkbp59, CG4537, CG34183, CG12617, Fib, CG43659, CG3085, Art7, CG7458, CG11854, CG8677,
Atg18b, Nrg, CG31816, Socs16D, CG6398, Mbs, mRpL55, CG6040, cdi, ATPsynD, Obp18a, CG3611, siz, for, cyst, Sgs8, Sgs7, Sgs3, CG7512, CG33500, CG33272, Pi3K68D, twy, CG10907, Su(dx),
Nmdar2, lectin-22C, CG42296, Rim, cpo, CG43332, Tpr2, Nepl8, CG15040, CG12947, CG3009, Tmem18, Dyb, DUBAI, CG14903, CG14891, sPLA2, kappaB-Ras, CG30503, CG18530, CG11125, phtf, Mccc2, hlk, prd1,
HisCl1, Polr2F, CG34277, CG31542, Cerk, nuf, nan, fwd, ddbt, CG32344, PGAP2, dock, Clp, CG3862, CG3662, CG15880, jp, CG46468, brwl, Rad51D, CG8046, CG8008, CG42382, Spn28F, Pvr
